CCDC17 (coiled-coil domain containing 17)
Homo sapiens, ChEA3 tissue library, heart

Content: genes co-expressed with the factor in samples of this tissue

Co-expressed genes (299):
BLCAP AC093838.4 ASIC3 TOB2 ATG16L2 CYTH1 DENND4B RNF146 UBE2G2 MEF2D ALKBH5 DUSP22 TM2D3 MADD HSF4 EZH1 MT-CYB FLCN ECHDC2 GNRH1 ALS2CL EIF2B5 SPG7 H1-9P SEC31B
VDAC1 PILRB YJU2B PHF2 UBAP1L FOXJ2 SLC25A28 EPS15L1 GYS1 ASPSCR1 UCKL1 FBXW4 TMEM50B PAN2 ACSS2 CTB-50L17.14 COPS5 SYPL2 PKMP3 OBSCN SLC25A42 C15orf62 ADSS1 CNBP ST3GAL3
MYO18A ZNF862 CRY2 DCAF8 NDUFA10 EEF1A2 ZNF276 SLC2A11 ZER1 C6orf136 MDH2 VAMP2 FAM193B NFE2L1 ZSCAN18 PPTC7 SLC27A1 ARHGAP27 ASB8 URGCP USP2 SESN1 ENTPD6 TBC1D17 TDRD10
BORCS8 TNIP1 GPR157 LDB3 DPH1 MZF1 SLC7A6 TCHP COQ4 BCL6 METAP1D DSCAML1 MYH7B ACOT8 MTMR9LP HADHA AUH PRPF40B GOT2 EIF1B SH3RF2 TRMU RILPL1 TMEM127 PNPLA7
BCL2L2 ZBTB48 TRAF1 FOXO4 SDHA RGL2 KCNQ4 NAXD ARRDC1 VSIG2 TRIM54 CS FHIP1B LCAT CARS2 CDC37 MKNK2 DCAF4L1 PGM1 PRKACA SCARF1 PPP1R13L MTFR1L NACA ACAD8
ATP1B1 NUDT16 PDHA1 PPP2R3B TLE2 HIBADH BSG AQP7 UBE2D4 BCS1L NDUFS2 VCPKMT TNS2 DNAJC11 PPP2CB THRA TSPYL2 YWHAG MT-CO1 SEMA6C GLYR1 AMIGO1 FN3K LENG8 SGCA
ANAPC16 CUL4A MSI2 GNG7 LY6G5B SCHIP1 SLC25A36 SLC25A27 PROB1 MAN2C1 TMEM198B FAM229A MRPL32 VPS4A SATB1 WDR37 ARHGAP17 ENOSF1 RSAD1 TMPRSS5 TRAPPC9 CLDN12 TAF1C INTS11 ZNF768
AKAP1 DELE1 HABP4 LRRC20 PLPBP TMEM201 ECI2 OSBPL7 GALT BCAT2 TSPYL4 LRRC66 GABBR1 OXA1L SYPL1 C19orf18 ART3 CACNA2D4 RCOR3 UCN PACSIN2 ERCC1 PMP22 PHF1 CTBP1
SLC22A5 UBE2B SLC41A1 PPP2R5A ZDHHC11B MT-ND2 PABIR1 ULK3 PCMTD2 ADRA2B PALMD GRPEL1 PEX11B ECHS1 MAPT NDUFC1 DLL1 CDK18 AHSA2P CRAT KCNJ11 MLLT6 CLYBL AMY2B FXN
HARS2 EPN2 TUBG2 DMAC2 TRIM45 TAMALIN SLC29A2 FCSK RBFOX1 IKZF5 IGHMBP2 ATP5F1B AC255361.1 POU6F1 EFNA1 TNFRSF25 TOB1 NFS1 MRPL38 SPEG NFIC SUPT7L CLDND1 KAT2A MKRN2
TAF7 SMTN TTYH2 BABAM2 PACS2 RPRD1B TMEM143 RXRB TMEM109 TAF4 MIGA2 DOCK6 MBD1 OGA DNHD1 RP11-231C14.4 TOM1 LIMS2 EGLN1 YY1AP1 CHPT1 ELAC2 CKM TMEM164 CNNM4
CLK3 ACAP3 SH2B1 UBE2D1 SIRT3 REPIN1 MOB3C CMC4 B4GAT1 PPID MT-ND4 COX6A2 TAFAZZIN IGIP AP3S2 NDUFB10 USF2 MAPK8IP3 TRIM3 PEBP1 TDRD6 CARNS1 ATP5PO RAB5B
